SK-N-AS
Homo sapiens, Harmonizome dataset GDSC Cell Line Gene Expression Profiles

Set type: cell line
Association: gene-cell line associations by differential expression of gene across cell lines
Measurement: gene expression by microarray

High expression (186):
C7, ASIC2, ISG20L2, INTS1, GPS1, NPY, VIP, ALLC, TWNK, GRIK3, FTSJ3, DOK4, SLC25A44, RGS5, C6, SYNPO2, EXOC7, IL11RA, HCRTR1, ZNF26, POPDC2, CDK2AP1, SFSWAP, COLEC11, FBXL18,
SCAMP3, TRIM24, MAB21L2, GREM2, SF3B4, CNIH3, METTL13, MYH15, SNAPC4, UQCRQ, HGF, GCG, STUB1, DIABLO, PPP1R13B, BRINP3, GLI2, GATA4, ZNF696, RGS2, CD248, ARHGDIA, ISOC1, RET, TOR1AIP2,
PTGIR, TRMT2A, FSCN1, TRIM3, ZNF45, EMILIN1, RPS6KC1, GCN1, JMJD4, CYB561, CRH, EXOSC4, SPRY1, HAND2-AS1, SFXN3, RPAP1, MTG1, LAMTOR2, SSR2, HIF3A, HGS, CRABP1, PSME3, UNC5C, PRSS12,
KCTD2, TNXB, NPR1, ADAMTS9, UBL5, UBAP2L, NTRK1, AHSA1, SLC6A2, TAF11, ZNF668, KCTD12, HIF1AN, TNS1, PLXNA2, SLIT3, TLX2, DOT1L, PTN, ASB6, TBX2, NAT9, ITGA8, ARL6IP4, IRF2BP1,
MVK, CCDC102B, FHOD1, NPLOC4, SLC4A5, METTL3, SNF8, HARS1, SCN9A, RGL1, NPY2R, NKIRAS2, HEATR1, GSTCD, CDK5, ATP13A1, LSG1, PACS1, IPO4, ASTN2, WDR26, PHOX2B, UBE2G2, URB2, COL19A1,
POU3F3, FASN, PDE1A, EHMT2, COPS7B, MTX1, IGLC2, PCOLCE, GATA2, PRPH, PLPPR4, MEIS2, PKIA, SIRT6, ERH, RBM19, LECT2, BZW2, NUDCD3, LYPLA2, CTAG2, RHOT2, KIAA1614, ASS1, OGFOD1,
GPR22, NBEA, SCLY, POLL, FAM13C, PRUNE1, RGS13, IGF2, TRMT112, GFOD2, NEDD8, MC2R, LGR5, TUFM, OPRL1, TRPA1, GABRQ, SLC27A6, PAQR6, TRPM6, CHGA, HTR2B, TP53I3, GOLGA3, EIF3I,
PRCC, DDX19A, PRRC2C, SCG2, UBE3B, GRID2, DDX56, DCAF7, PTPRO, GAA, TMCO1

Low expression (105):
ANKRD49, CHCHD7, PLEKHF2, RAB11B, ARRB2, NOTCH2, MAP1LC3B, PIK3CD, MASP2, TNFAIP3, MTM1, RAB6A, USP22, ADARB1, KDM4C, SMARCA2, ATP8A2, PHACTR2, IDUA, ZFPL1, AGPAT2, PAX4, GSTA1, RBM7, COX17,
ABHD3, PIEZO1, MBIP, UTP6, GLYAT, NOTCH1, PAAF1, ZNF586, UVRAG, CEP57, EIF2S2, PPP1CB, N4BP2L2-IT2, KCNJ3, ADGRG3, N4BP2L1, OGA, NGLY1, NUDT13, KLK5, TRAPPC2L, MRPL39, BTNL3, GSK3A, H2BC17,
FCGR3B, IL22, TSGA10, CRYZL1, YIPF4, CRLF3, CD34, CDYL, PDCD6IP, JAK2, PEX3, OXSM, PGGHG, ACO2, ABCG1, LRP2, NEK4, GOLGA4, MRS2, AGPAT3, CCDC28A, RAB33B, ARFGAP3, PLAAT2, BRCC3,
FDX1, GLIPR1, OR7E47P, STAT2, TGDS, MBTPS2, NTRK2, AARS1, CD2AP, SRR, STX7, ZIC4, MRPL18, TTC19, CD209, DDIT3, KCNA4, TAF1D, CNTNAP3B, INPP4B, MYO5A, CREBZF, HERC4, THAP12, TGFA,
SLC7A5, KIT, PIK3CB, NDC1, ARCN1
